microRNA: gga-miR-1451-5p
Species: Gallus gallus
Database: miRDB v6.0
Method: targets predicted by MirTarget, scored from 50 to 100; a score above 80 is most likely real

Predicted targets, score 80 to 90 (3):
- SRSF5A (serine/arginine-rich splicing factor 5a)
- WLS (wntless Wnt ligand secretion mediator)
- C1QL3 (complement C1q like 3)

Predicted targets, score 90 to 100 (1):
- IL17REL (interleukin 17 receptor E like)

Transcript models since retired from RefSeq, score 80 or more (1):
XM_015299023
